Disease: SEIZURES, EARLY-ONSET, WITH NEURODEGENERATION AND BRAIN CALCIFICATIONS
Species: Homo sapiens
Database: Rat Genome Database disease ontology annotations
Description: An autosomal recessive encephalopathy characterized by onset of refractory seizures in the first year of life. Affected individuals show significant and progressive developmental regression associated with seizure onset. Features include hypotonia, peripheral spasticity, poor eye contact, and absent speech. Brain imaging shows cerebral atrophy, loss of white matter, and punctate calcification.
Identifier: DOID:9006016
Synonyms: early-onset seizures with neurodegeneration and brain calcifications; SENEBAC
Parent terms: is a neurodegenerative disease; is a epilepsy
Evidence codes: IAGP association of genotype and phenotype

Genes annotated directly (1):
- NRROS (negative regulator of reactive oxygen species): IAGP from ClinVar; IAGP from OMIM; IAGP from ClinVar PMID:25741868
